# snRNA processing

Organism: Arabidopsis thaliana
Source: Gene Ontology annotations
Aspect: biological process
Evidence codes: IBA biological aspect of ancestor; IEA electronic annotation; IMP mutant phenotype

Any process involved in the conversion of a primary small nuclear RNA (snRNA) transcript into a mature snRNA molecule. The primary function of snRNAs is processing pre-messenger RNA in the nucleus. They have also been shown to aid in the regulation of transcription factors (7SK RNA) or RNA polymerase II (B2 RNA), and maintaining the telomeres.

Genes annotated directly (4):
- AT3G07530 (integrator complex subunit): involved in, IEA
- CPSF73-I (cleavage and polyadenylation specificity factor 73-I): acts upstream of or within, IMP PMID:27780203
- CPSF73-II (cleavage and polyadenylation specificity factor 73 kDa subunit-II): involved in, IBA
- EMB1895 (ARM repeat superfamily protein): involved in, IEA

Further genes annotated to more specific terms (14):
AT1G60080 AT2G07110 AT3G46210 AT5G08180 AT5G51130 AT5G51170 CER7 NAP57 NOP10 RRP4 RRP41 RRP41L RRP45a SIEL

Identifier: GO:0016180
Synonyms: snRNA maturation; snRNA production
Parent terms: is a RNA processing; is a snRNA metabolic process
Child terms with annotated genes: snRNA 3'-end processing (12); snRNA modification (4)
